MP_ABNORMAL_PHOSPHATE_LEVEL
Mus musculus, MSigDB 2026.2.Mm, Mammalian Phenotype Ontology

any anomaly in the concentration of phosphate (salt or ester of phosphoric acid) in the body

Exact source: MP:0020885

Members (278):
Tbl1xr1 Trf Dct Prkdc Cisd2 Trpv5 Bscl2 Rrm2b Sptbn2 Gigyf2 Ofcc1 Cln8 Rfc5 Kcnk1 Rpap3 Arrb2 Alg11 Emd Pus1 Dmp1 Nisch Igsf9 Mysm1 Capn10 Gng12
Ndrg1 Gpd1 Casr Ddx39a Gprc6a Fam20c Nherf1 Cd55 Scube3 Lypd6b Plekhg2 Trex1 Atp5mk Calcoco1 Camsap1 Raver2 Abcb4 Cyp2r1 Sun1 Cpt2 Slc6a6 Hspb8 Tmem72 Olig1 Men1
Cox19 Tmem86b Tnr Nos3 Leprotl1 Cfb Ngfr Zbtb43 Cc2d1b Trmt10b Colec10 Frey1 Mtss2 Diaph2 Wwp1 Dtnbp1 Vangl2 Ppox Erc1 Cmpk2 Dynlrb2 Zc3h12a Cyp17a1 Pde6a Ecpas
Boc Nae1 Srek1 Chchd10 Adipor1 Cyp2ab1 Hip1 Cast Dpp9 Pgs1 Ncs1 Col4a5 Ociad1 Samd9l Enpp4 Ncapd3 Lmna Cyp27a1 Ankib1 Dnajb14 Pcmt1 Ftsj1 Gnas Lrrc3 Ptms
Galnt3 Sfrp1 B2m Slc47a1 Ptpdc1 Dbn1 Syt7 Smoc2 Csn1s1 Pm20d1 Minar2 Tfap2b Lepr Daam2 Lpp Dytn Septin3 Svep1 Znhit1 Slc39a8 Cdc123 Pcdh9 Ipo7 Rnf168 Asb15
Pls3 Irf3 Odf1 Prkab1 Pik3c2a Nup62cl Fgf23 Arhgap23 Eepd1 Pja1 Abca2 Tpp1 Timm17b Kics2 Slc5a2 Fam168a 1700008P02Rik Rrm2 Slc9b2 Fsd2 Slc34a1 Enpp1 Hecw1 Vdr Rnf214
Surf4 Cul3 Srpx2 Atp8b1 Trpm6 Elmod1 Ap3s2 Twist1 Jup Hddc2 Fbxo10 Slc34a2 Stim1 Ccnd2 Slc38a11 Gulo Smarca2 Fcrl2 Ascc3 Rsad2 Mtif3 Stx7 Bag2 Pth1r Mme
Npr3 Mr1 Exph5 Mapkbp1 Stard9 Lcmt1 Lurap1 Osbpl6 Cdkl2 Il2ra Sec31b Txnip Hlcs Prss2 Gstz1 Myof 2700054A10Rik Heph Skor1 Atp6v1h Arhgap26 Gopc Adam29 Chd3 Spatc1
Pdzd8 Cyp27b1 Nsrp1 Nmrk2 Slc4a1 Tnfrsf11b Fads3 P3h3 Aoc1 Ttc39a Txndc2 Pitx3 Zfp593 Gna11 Gpr22 Actl6a Traf6 Mpig6b Fgb Smim8 Hgsnat Slc20a2 Krt32 Ilk Rap1gap2
Selenbp1 Vegfb Alg9 Trap1 Micos13 Rnf166 Rpl38 Drg2 Ndufs1 Csf1 Gcm2 Fbxw15 Apmap Csnk1g2 Tmem174 Itch Padi1 Zfp831 Jak1 Lrrk1 Ms4a4d Irx6 Fads1 Kl Unc13c
Bmpr1b Zbtb44 Wwox Iqce Gstm6 Sema3e Tm9sf3 Ube2i Insyn2b Iigp1c Rasa1 Klk5 Adcy1 Tbc1d2 Tlk1 Pou2af3 Sec61a2 Lamp1 Kcnj15 Aftph Phospho1 Mtarc1 Nptn Phex Comt
Mcf2l Umod Naa35
